Organism: Sus scrofa
Source: Gene Ontology annotations
Aspect: cellular component
Evidence codes: IEA electronic annotation

Genes annotated directly (1):
- SMC6 (structural maintenance of chromosomes 6): located in, IEA

Further genes annotated to more specific terms (16):
- LOC102165761 (heterogeneous nuclear ribonucleoprotein U)
- SUZ12 (SUZ12 polycomb repressive complex 2 subunit)
- SMCHD1 (structural maintenance of chromosomes flexible hinge domain containing 1)
- SMARCB1 (SWI/SNF related, matrix associated, actin dependent regulator of chromatin, subfamily b, member 1)
- LRIF1 (ligand dependent nuclear receptor interacting factor 1)
- DNMT3A (DNA methyltransferase 3 alpha)
- H2AX (H2A.X variant histone)
- BRCA1 (BRCA1 DNA repair associated)
- MACROH2A2 (macroH2A.2 histone)
- SIN3B (SIN3 transcription regulator family member B)
- SMARCC1 (SWI/SNF related, matrix associated, actin dependent regulator of chromatin subfamily c member 1)
- CDK2 (cyclin dependent kinase 2)
- PLK4 (polo like kinase 4)
- ZCWPW1 (zinc finger CW-type and PWWP domain containing 1)
- HSF5 (heat shock transcription factor 5)
- PBX4 (PBX homeobox 4)

GO term: sex chromosome
A chromosome involved in sex determination.
Identifier: GO:0000803
Parent terms: is a chromosome
Child terms with annotated genes: X chromosome (5); Y chromosome (2); sex chromatin (1); XY body (10); inactive sex chromosome (1)
